Organism: Gallus gallus
Source: Gene Ontology annotations
Aspect: biological process
Evidence codes: IEA electronic annotation

Genes annotated directly: involved in, IEA (4):
STUB1, IGF1, LRP6, GRIA4

Further genes annotated to more specific terms (1):
DNMT1

GO term: negative regulation of smooth muscle cell apoptotic process
Any process that stops, prevents, or reduces the frequency, rate, or extent of smooth muscle cell apoptotic process.
Identifier: GO:0034392
Synonyms: down regulation of smooth muscle cell apoptosis; down-regulation of smooth muscle cell apoptosis; downregulation of smooth muscle cell apoptosis; negative regulation of SMC apoptosis
Parent terms: is a negative regulation of muscle cell apoptotic process; is a regulation of smooth muscle cell apoptotic process
Regulates: negatively regulates smooth muscle cell apoptotic process
Child terms with annotated genes: negative regulation of vascular associated smooth muscle cell apoptotic process (2)
